# Oxidative Damage(Mus musculus)

Organism: Mus musculus (genes given as human orthologs)
Source: Harmonizome dataset WikiPathways Pathways 2014
Set type: pathway

Genes (32):
- C3AR1 (complement C3a receptor 1)
- PCNA (proliferating cell nuclear antigen)
- MAP2K4 (mitogen-activated protein kinase kinase 4)
- NFKBIE (NFKB inhibitor epsilon)
- TRAF2 (TNF receptor associated factor 2)
- TRAF1 (TNF receptor associated factor 1)
- TNF (tumor necrosis factor)
- MAP3K9 (mitogen-activated protein kinase kinase kinase 9)
- BAD (BCL2 associated agonist of cell death)
- TRAF6 (TNF receptor associated factor 6)
- TRAF3 (TNF receptor associated factor 3)
- CASP9 (caspase 9)
- TDP2 (tyrosyl-DNA phosphodiesterase 2)
- CYCS (cytochrome c, somatic)
- BCL2 (BCL2 apoptosis regulator)
- MAPK13 (mitogen-activated protein kinase 13)
- CDKN1B (cyclin dependent kinase inhibitor 1B)
- BAK1 (BCL2 antagonist/killer 1)
- GADD45A (growth arrest and DNA damage inducible alpha)
- MAPK10 (mitogen-activated protein kinase 10)
- MAP3K1 (mitogen-activated protein kinase kinase kinase 1)
- APAF1 (apoptotic peptidase activating factor 1)
- CR2 (complement C3d receptor 2)
- C5 (complement C5)
- CDKN1A (cyclin dependent kinase inhibitor 1A)
- NFKB1 (nuclear factor kappa B subunit 1)
- BAG4 (BAG cochaperone 4)
- TNFRSF1B (TNF receptor superfamily member 1B)
- C2 (complement C2)
- TNK2 (tyrosine kinase non receptor 2)
- CASP3 (caspase 3)
- C5AR1 (complement C5a receptor 1)

Link: http://www.wikipathways.org/instance/WP1496_r79337
